Organism: Schizosaccharomyces pombe
Source: Gene Ontology annotations
Aspect: biological process
Evidence codes: EXP inferred from experiment; IBA biological aspect of ancestor; IC inferred by curator; IDA direct assay; IEA electronic annotation; IMP mutant phenotype; ISO sequence orthology; NAS non-traceable author statement

Genes annotated directly (47):
- alp13 (Clr6 histone deacetylase complex, chromodomain subunit Alp13/Eaf3): involved in, NAS PMID:17450151
- atf1 (Atf-CREB family transcription factor Atf1): involved in, IMP (happens during cellular response to oxidative stress; has input bfr1) PMID:9585505
- chk1 (protein kinase Chk1): involved in, IMP (part of mitotic DNA damage checkpoint signaling) PMID:24006488
- cka1 (serine/threonine protein kinase Cka1): involved in, IDA PMID:25410910
- ckb1 (CK2 family regulatory subunit Ckb1): involved in, IDA PMID:25410910
- clr6 (class 1 histone deacetylase Clr6): involved in, NAS PMID:17450151
- cmk1 (calcium/calmodulin-dependent protein kinase Cmk1): involved in, IMP PMID:25081204
- cph1 (Clr6 histone deacetylase-associated PHD protein-1 Cph1): involved in, NAS PMID:17450151
- cph2 (Clr6 histone deacetylase-associated PHD protein-2 Cph2): involved in, NAS PMID:17450151
- csk1 (cyclin-dependent kinase-activating kinase Csk1): involved in, IMP PMID:23231582
- cuf1 (Cu-sensing transcription factor Cuf1): involved in, IDA PMID:10593913
- cyr1 (adenylate cyclase): involved in, IMP (happens during cellular response to glucose stimulus) PMID:11238401
- fep1 (Fe-sensing transcription factor Fep1): involved in, IMP (happens during response to iron ion) PMID:11956219; IMP (happens during cellular response to iron ion) PMID:12888492; IMP (happens during cellular response to iron ion) PMID:15866870; IMP PMID:16963626; 2 more
- fkh2 (DNA-binding forkhead transcription factor Fkh2): involved in, IEA
- fra1 (Fe-responsive transcriptional regulator): involved in, ISO (happens during cellular response to iron ion)
- git11 (heterotrimeric G protein gamma subunit Git11): involved in, IMP (happens during cellular response to glucose stimulus) PMID:11238401
- git5 (G protein beta subunit Git5): involved in, IMP (happens during cellular response to glucose stimulus) PMID:10747045; IMP (happens during cellular response to glucose stimulus) PMID:11238401
- gpa2 (heterotrimeric G protein alpha-2 subunit Gpa2): involved in, IMP (happens during cellular response to glucose stimulus) PMID:11238401
- gsf1 (protein gsf1): involved in, IMP (has input mbx2) PMID:23311928
- hhp2 (serine/threonine protein kinase (CK1 family) Hhp2): involved in, IMP PMID:24327658
- hst4 (histone deacetylase, Sirtuin family, NAD-dependent Hst4): involved in, IMP PMID:17446861; IBA
- klf1 (DNA-binding transcription factor, zf-fungal binuclear cluster type Klf1): involved in, IMP (happens during cell quiescence) PMID:24167631
- lkh1 (dual-specificity): involved in, IMP (happens during cellular response to glucose stimulus) PMID:20200159
- loz1 (zf-C2H2 type transcription factor): involved in, IMP (part of cellular response to zinc ion) PMID:24003116; IMP PMID:31515876
- ncb2 (transcription corepressor): involved in, IEA
- nrd1 (RNA-binding protein Nrd1): involved in, IMP (part of negative regulation of conjugation with cellular fusion) PMID:10207106
- nrm1 (protein nrm1): involved in, IMP (has input cdt2) PMID:25533348; IMP (has input cdc22) PMID:25533348; IMP (has input dut1) PMID:25533348; IMP (has input rad51) PMID:25533348; 10 more
- ntu1 (regulatory protein ntu1): involved in, EXP PMID:40015273
- ntu2 (membrane-tethered transcription factor): involved in, EXP PMID:40015273
- pat1 (serine/threonine protein kinase Ran1/Pat1): involved in, IMP (has input mat1-Mc) PMID:2328719; IMP (has input mat2-Pc) PMID:2328719
- php4 (CCAAT-binding factor complex repressor Php4): involved in, IMP (happens during cellular response to iron ion starvation) PMID:16963626; IMP PMID:18223116
- pka1 (cAMP-dependent protein kinase catalytic subunit Pka1): involved in, IMP (happens during cellular response to glucose stimulus) PMID:11739717
- prw1 (histone chaperone, Clr6 and Rpd3L complex subunit Prw1): involved in, NAS PMID:17450151
- pst2 (Clr6 histone deacetylase complex subunit Pst2): involved in, NAS PMID:17450151; IBA
- rep2 (transcriptional activator MBF subunit Rep2): involved in, IMP (has input rec8) PMID:14648198; IMP (has input rec11) PMID:14648198
- res2 (MBF transcription factor complex subunit Res2): involved in, EXP (happens during mitotic S phase; has input cnp1) PMID:30635289; EXP (happens during mitotic G2 phase; has input cnp1) PMID:30635289; EXP (happens during mitotic M phase; has input cnp1) PMID:30635289; IMP (happens during mitotic G2 phase) PMID:9303312
- scr1 (DNA-binding transcription repressor, glucose sensing, Scr1): involved in, IMP (happens during cellular response to glucose stimulus; has input gld1) PMID:20396879; IMP (happens during cellular response to glucose stimulus) PMID:22140232; IMP (happens during cellular response to glucose stimulus; has input ght5) PMID:25411338; IMP (happens during cellular response to glucose stimulus) PMID:9535817
- sep1 (DNA-binding forkhead transcription factor Sep1): involved in, IMP PMID:25908789
- ssn6 (transcriptional corepressor Ssn6): involved in, IMP PMID:17101775; IBA
- tor1 (TORC2 serine/threonine protein kinase Tor1): involved in, EXP PMID:35157728
- tpx1 (thioredoxin peroxidase Tpx1): involved in, IMP (has input pap1) PMID:22245228
- tra1 (SAGA complex, phosphatidylinositol pseudokinase subunit Tra1): involved in, IMP (has input mei2) PMID:21642955; IMP (has input ste11) PMID:21642955
- tup11 (transcriptional corepressor Tup11): involved in, IDA PMID:10567571; IMP PMID:11956219; IMP PMID:17101775; IMP (happens during cellular response to glucose stimulus) PMID:20200159; 3 more
- tup12 (transcriptional corepressor Tup12): involved in, IMP PMID:11956219; IMP PMID:17101775; IMP (happens during cellular response to glucose stimulus) PMID:20200159; IMP (happens during cellular response to glucose stimulus; has input dak1) PMID:20396879; 3 more
- txl1 (thioredoxin-1-like protein Txl1): involved in, IMP PMID:24268782
- whi5 (cell cycle transcriptional repressor Whi5): involved in, IC
- yox1 (MBF complex corepressor Yox1): involved in, IMP PMID:19714215; EXP (happens during mitotic S phase; has input cnp1) PMID:30635289; EXP (happens during mitotic G2 phase; has input cnp1) PMID:30635289; EXP (happens during mitotic M phase; has input cnp1) PMID:30635289

Genes annotated directly: involved in, IBA (15):
dep1, fil1, gaf1, hif2, hip3, ldb1, mks1, pst1, pst3, sds3, SPOM_SPAC26H5.09C, SPOM_SPBC115.03, SPOM_SPBC215.06C, SPOM_SPCC18.03, swc4

Complexes and other annotated entities (1):
- RPD3S histone deacetylase complex: involved in, NAS PMID:17450151

GO term: negative regulation of transcription by RNA polymerase II
Any process that stops, prevents, or reduces the frequency, rate or extent of transcription mediated by RNA polymerase II.
Identifier: GO:0000122
Synonyms: down regulation of transcription from RNA polymerase II promoter; down-regulation of transcription from RNA polymerase II promoter; downregulation of transcription from RNA polymerase II promoter; inhibition of transcription from RNA polymerase II promoter; negative regulation of transcription from Pol II promoter; negative regulation of transcription from RNA polymerase II promoter
Parent terms: is a regulation of transcription by RNA polymerase II; is a negative regulation of DNA-templated transcription
Regulates: negatively regulates transcription by RNA polymerase II
